Organism: Homo sapiens
Source: PanglaoDB
Organ: Immune system
Germ layer: Mesoderm

Canonical markers (86):
- GZMB (granzyme B)
- IGLC7 (immunoglobulin lambda constant 7)
- GPR25 (G protein-coupled receptor 25)
- CCR10 (C-C motif chemokine receptor 10)
- PIAS1 (protein inhibitor of activated STAT 1)
- GNG7 (G protein subunit gamma 7)
- ZNF165 (zinc finger protein 165)
- TNFRSF17 (TNF receptor superfamily member 17)
- MROH7 (maestro heat like repeat family member 7)
- CD24 (CD24 molecule)
- ZBP1 (Z-DNA binding protein 1)
- PRDM1 (PR/SET domain 1)
- H2BC8 (H2B clustered histone 8)
- IGHM (immunoglobulin heavy constant mu)
- UGT2B17 (UDP glucuronosyltransferase family 2 member B17)
- IGLL3P (immunoglobulin lambda like polypeptide 3, pseudogene)
- ATXN8OS (ATXN8 opposite strand lncRNA)
- RPL3P7 (ribosomal protein L3 pseudogene 7)
- ST6GALNAC4 (ST6 N-acetylgalactosaminide alpha-2,6-sialyltransferase 4)
- EAF2 (ELL associated factor 2)
- IGLC3 (immunoglobulin lambda constant 3 (Kern-Oz+ marker))
- PAX7 (paired box 7)
- MZB1 (marginal zone B and B1 cell specific protein)
- KCNA3 (potassium voltage-gated channel subfamily A member 3)
- IGHA2 (immunoglobulin heavy constant alpha 2 (A2m marker))
- P2RX5 (purinergic receptor P2X 5)
- KLF4 (KLF transcription factor 4)
- H2AC8 (H2A clustered histone 8)
- MAN1A1 (mannosidase alpha class 1A member 1)
- CD40 (CD40 molecule)
- ANGPT4 (angiopoietin 4)
- RASGRP3 (RAS guanyl releasing protein 3)
- AMPD1 (adenosine monophosphate deaminase 1)
- ABCB9 (ATP binding cassette subfamily B member 9)
- LIME1 (Lck interacting transmembrane adaptor 1)
- SSR4 (signal sequence receptor subunit 4)
- IGHGP (immunoglobulin heavy constant gamma P (non-functional))
- CD27 (CD27 molecule)
- IGHA1 (immunoglobulin heavy constant alpha 1)
- CYCS (cytochrome c, somatic)
- BHLHA15 (basic helix-loop-helix family member a15)
- IRF4 (interferon regulatory factor 4)
- CD9 (CD9 molecule)
- PPIB (peptidylprolyl isomerase B)
- TOP6BL (TOP6B like initiator of meiotic double strand breaks)
- CD93 (CD93 molecule)
- SIK1 (salt inducible kinase 1)
- IGHE (immunoglobulin heavy constant epsilon)
- IGLV3-1 (immunoglobulin lambda variable 3-1)
- JCHAIN (joining chain of multimeric IgA and IgM)
- FCGR2B (Fc gamma receptor IIb)
- CD19 (CD19 molecule)
- GUSBP11 (GUSB pseudogene 11)
- TMEM156 (transmembrane protein 156)
- MANEA (mannosidase endo-alpha)
- CXCR4 (C-X-C motif chemokine receptor 4)
- HTRA2 (HtrA serine peptidase 2)
- IGHD (immunoglobulin heavy constant delta)
- ENPP1 (ectonucleotide pyrophosphatase/phosphodiesterase 1)
- PNOC (prepronociceptin)
- IGHG1 (immunoglobulin heavy constant gamma 1 (G1m marker))
- IGHG3 (immunoglobulin heavy constant gamma 3 (G3m marker))
- SDC1 (syndecan 1)
- REN (renin)
- DIABLO (diablo IAP-binding mitochondrial protein)
- MAST1 (microtubule associated serine/threonine kinase 1)
- IGHG4 (immunoglobulin heavy constant gamma 4 (G4m marker))
- KCNG2 (potassium voltage-gated channel modifier subfamily G member 2)
- HLA-DOB (major histocompatibility complex, class II, DO beta)
- IGLC2 (immunoglobulin lambda constant 2)
- TGM5 (transglutaminase 5)
- IGKC (immunoglobulin kappa constant)
- DENND5B (DENN domain containing 5B)
- IGHG2 (immunoglobulin heavy constant gamma 2 (G2m marker))
- CD38 (CD38 molecule)
- RGS13 (regulator of G protein signaling 13)
- CD79A (CD79a molecule)
- CD37 (CD37 molecule)
- CD74 (CD74 molecule)
- SPAG4 (sperm associated antigen 4)
- FCRL2 (Fc receptor like 2)
- MS4A1 (membrane spanning 4-domains A1)
- TNFRSF13B (TNF receptor superfamily member 13B)
- IL16 (interleukin 16)
- MS4A4A (membrane spanning 4-domains A4A)
- PDK1 (pyruvate dehydrogenase kinase 1)

Cell type: Plasma cells
